ventral posterior lateral nucleus
Homo sapiens, Harmonizome dataset Allen Brain Atlas Prenatal Human Brain Tissue Gene Expression Profiles

Set type: tissue
Association: gene-tissue associations by differential expression of gene across tissues
Measurement: gene expression by microarray

High expression (1120):
SMCO2 LYPD8 OR14I1 HRC MAP6D1 CHGA ADAM23 OTUB2 PRICKLE1 ANKEF1 SNN IL26 HOMER2 UCP1 DTX2 IP6K3 HHIP LOC400553 PTK2B TPMT SYNPO2L RASSF5 PTPN3 RASL11A HHIP-AS1
TUBA8 ZAP70 RHEX ATP2A3 MYH15 IDI1 ATP11A TRIM49B SMPX LINC00207 MYOT CCND3 KRT33A SPTLC3 INPP5A TRIM49 TRIM51G TAMM41 TES SH3RF2 TMEM41A LOC401176 SERPINE1 WDR1 CIP2A
GALNT14 IKBKE NEB ERGIC1 DCBLD1 TRPC3 HPSE2 KLHL41 RDH12 PEBP1 SEPTIN4 ILRUN EPHX1 CLDN15 PKIB KCNJ5 FABP12 CLMN ANKRD9 ADAM19 FGF5 RSU1 PDE5A CATSPERZ PSMG3
NR1D1 USP31 NR2F1-AS1 HPS1 ADARB1 TSPAN2 ADGRL1 MRPL37 TRIM51EP DCAF4 LRTM2 FAM20C SH3D19 ANO6 LINC00475 DKK3 SPTSSB ZFHX2 SLC35B1 TMEM163 PLAAT1 RBSN SV2C HDC PLOD3
ALG3 GSG1L LAMTOR2 CFHR4 QTGAL DAGLA C11orf24 LRRC39 R3HDM1 KCNH8 LOC644006 VDAC1 SPINK6 FZD9 NEXN MDS2 PTPRS TINCR ADAD1 PRKCH ACSL3 CHGB ARFRP1 SLC25A51P1 NEXN-AS1
DCXR LINC00305 EHD4 CLMP CRYGA TP53AIP1 RORA ESYT3 TRAPPC1 NDUFB2 SMYD2 MINAR2 MRPS15 PCDH9 ICMT RNF167 DYNC1LI1 MGST3 NR5A1 ARPC5L HTT SP6 SLC37A1 DLG5 GBP2
DMRT2 DGKZ GABBR2 ABHD12 PALM2AKAP2 BCL2L10 AP1S1 UNC5B-AS1 CTNNA2 WDR41 LGALS14 OLFM1 RASL10B ASB2 MRPS21 YWHAZ FZD10-AS1 ZNF343 FXYD7 ZDHHC14 MGAT5B ADAP1 FUCA1 CPNE9 LIN7A
MAEL RASD1 GALNT17 RNF14 KIAA0232 MRPL15 TPD52 CREG1 TBC1D19 LOC100128775 MMP15 MTCH2 ST3GAL3 REG1B CDR2 SRPK3 VAMP1 RGPD4-DT CALML3 PCP4 NUTF2 UNC13C PYROXD2 PANK3 PRMT8
CRY2 ZRANB3 ENTREP3 REG1A SPINK2 C8orf33 CLTCL1 CDKN2B CLOCK EML4 HK3 TSPEAR FGF9 UQCR10 LRRC49 TNFAIP1 NT5DC2 PHACTR2 ZYX IMMP2L DMBX1 NRXN1 MARK4 SDC1 GJA10
GOLGA2P7 MEF2A CDKL5 SEMA6A PIK3R3 SLC35A4 OPA3 C2CD2 PHYH NEFM PAXX MED24 C11orf87 MRAP2 CRHR1 TUBG2 ITGA8 TRIM48 DDA1 SOX14 ZNHIT1 NDUFAF1 VPS25 KCNJ12 MGAT3
RASGRP3 RETREG1 MMACHC FAM86C1P CHAT AGXT2 VPS4A TRNP1 LMO7DN AKR1E2 TADA3 RPS6KA1 MMS19 PLCB3 TXNL4A MEI1 CD247 MARCHF2 EEF2KMT CYSTM1 ITGB1BP2 KRTDAP RPUSD3 RARS2 STAC
RWDD2B CDH7 AUH HBEGF POU2F1 AAGAB FKBP3 RPS19BP1 UFSP1 PIP4K2C PPP2CA PGAM1P8 CRYBB2P1 SLC75A1 ZDHHC7 VAV3 PITPNM1 TRPM4 PCDHAC2 TMPRSS3 CNTN4 RASGRP4 FAM86B3P FRMPD2 RHOH
DYNLT3 PARP3 LGI2 DMKN SYNDIG1L TLN2 RAG1 OTX2 CTCFL HOMEZ MARCHF3 VDAC1P1 UROS SACS GRXCR1 YAF2 UBE2M SLC6A8 WDR83 RAB6A OGFRL1 TECPR2 PGP CFAP144P1 SERPINB3
SLC35F3 UNC13A PIKFYVE CIT C19orf47 FAM89B RAB6D CAPN13 TXNDC17 FLYWCH2 CNKSR3 PCOLCE2 SLC16A14 RELL2 RIMS1 AKAP12 CKMT2 DBP CCL25 EPHB3 COG6 HCG22 TBPL1 VASP SGMS2
TAFA4 PRDX5 EPHA8 OR2AE1 GNAL BIN1 GINS1 AGRN FAT3 CYLD GBA2 B3GNT7 FEM1C NTM ALLC ADM2 CAMK1D CHRNA2 ATP2B1 MS4A6E NTAN1 RGS16 ENTPD4 CACHD1 YIPF1
SHANK2 LINC01549 ATP5PD GJD4 NAMPT MTMR2 NTNG1 BMP5 MC1R SLC25A52 BRCC3 NIPA1 TMEM47 CPLX3 TRIM69 LOC441052 RNF220 NUFIP2 SLC25A10 PITRM1 NMNAT1 ELL NT5M GIT1 MCF2
CLEC11A BTBD1 SMIM19 IGSF21 ZSWIM3 SH2D5 FGF19 POLR2F RGS3 CCDC136 ADAR ENTREP1 LMO1 ACHE PLEKHA8 LOC388955 RASGRP2 KIFC2 GPR137 RTN4RL1 DBNDD1 METTL9 SPRN SLC35C1 BMAL1
SHPK LUZP1 EPHA1 CNTN6 MTRF1L ITM2C N4BP3 DGCR5 NTF3 LOC494141 SERPINB4 TSPAN17 IDH1 FAM185A RNF215 C3orf70 BANK1 ACTRT3 SORCS2 PGAM5 AP3S1 ARHGAP10 CHRNB2 MRGPRX1 ANXA3
NUP50 MMP12 XPNPEP1 CMC2 FAM182B GALNTL6 ZBTB8OSP1 RABAC1 GIPC1 SPANXN4 TRDN TMEM50B ZNF470 ADCY9 INA SMAP2 POGK KITLG NEFH BRINP1 PLEKHB2 TRMT6 NEDD8 RBM46 HYAL3
NADSYN1 ATAD3A BTBD16 FGF13 GRINA FAM86B1 YBX2 PLPP1 CACNA1C TUBG1 AMBRA1 C1orf122 PRL NGLY1 PTP4A3 SNHG11 ABTB3 SPOCK1 PAPPA SLC12A8 PIGB GABRR1 SLC2A8 PLEC TBCB
PIGP ISM2 GZF1 PWWP2B ABHD6 UPRT TCTA AP1S3 CHRM2 ZC3H12A CACNA2D4 NAA38 ATP6V0C LOC100132319 LOC650157 PRADC1 ZNF385B NOG RAB35 RAVER2 VHL KCNIP2 CLUH ADGRG3 FTHL17
SHISAL1 NPHP4 KAZALD1 SMARCD2 WSB2 ERICH2 PCBP3 EGFL6 CEP170B PRMT6 NDUFA12 STS MB ARL6IP1 CHRNA6 OR7D2 CYP27B1 NDUFB9 CPLX1 COX8C PDZK1 SLC41A2 NRN1 ACRV1 SAMD5
KLHL13 CASC15 COL4A2 PYY PRH2 CFHR5 GDPD5 PIP5K1C MICOS10 MAST2 SACK1F SH3BGRL3 SRRD TEF LOC100129781 TSLIG1 NMT2 PDGFRL UBE2MP1 RGS13 ESRRA TUBA3C KLF6 MYLK PRR4
LOC729973 ZDHHC22 LYSMD4 LINGO2 TMEM126B ARL2 UBTD1 ATP6V0B XRRA1 CFL1P1 DNAJC5 FAM124B STPG1 NEU3 CHRND AP1G1 OPN5 CHI3L2 FAM3C MDH1 CETP SLC38A8 PPP2R5D HSD11B2 LGR6
LEF1 TMEM242 ATP5MK CMSS1 CCM2 HSD11B1L DHCR7 RRP36 SLC17A6 PRELID2 CCNJ CLLU1-AS1 TMEM40 FIS1 SLC24A2 SFXN3 SLC26A9 TNKS POLDIP2 LDHAL6A SIRT3 AKAP6 BSPRY HOXB5 IMPA1
RPP40 PRELID1P1 TRPM8 CARS2 PAQR9 GRIA4 LOC100133920 GATA3 AP2A2 NDUFS6 PEX11B FXN PRLH BTBD3 SASH1 TBC1D16 ST20-AS1 FAM86JP AARSD1 NCS1 ELOC LKAAEAR1 STMP1 DEFA5 LGI4
KRTAP6-3 RGS19 TBC1D28 LETM1 FAM174B ZDHHC1 AGMO CCDC110 ATP5MC3 TSLIG3A MATN3 DGCR2 HMOX2 IFFO2 GTF3A ACTC1 GOLGA2P10 SUSD5 UBE2F RASGEF1B NAA20 LAMP1 WDR31 TMEM126A C19orf12
FLOT1 GLRA3 SNCB ZNF613 LRRN1 GZMA LOC100130100 NEFL GABBR1 ZNF329 LINC01061 OVOS1P PYGB RAB6C WNT2 SCGB1D4 RP9P NUDT15 PSD3 PPFIA4 MAPKAP1 SLC6A11 PPARGC1A SLC25A4 FAM13B
SPHAR PPFIA3 PIGC ARHGDIG TMEM127 KCNK10 ARHGAP5-AS1 BCL2L1 LOC100134173 ATG101 IHH ALDOB FUCA2 NME2 HS3ST5 FKBP2 DHX33 HACD1 ABHD16B NDUFA8 NECAB2 SPDYE3 IFI27L1 MLN UGT2A1
NIPA2 FAM217A CRTAC1 ATP1B3 MAP1LC3BP1 PLAC1 INTS3 CCDC68 SMTNL1 PSMC1 SPOUT1 CD163L1 FZD10 OR6C2 MAP1LC3B PROK2 RTN2 CHML MRPS18B IL15 ATP2A2 MB21D2 SLC9D1 EGR3 TRABD2A
NME2P1 ATP10A MARCHF11 MTHFD1L ARL3 TLCD1 SCN2B TCAP MMP10 TEX38 NSF CLTC FKBP9P1 IGKV1D-8 LPP TNNC1 TLCD3B ZNF471 COPS7B SLC25A51 ADGRB1 LOC732272 B3GLCT HAO2 DBNDD2
SRA1 CADPS BRD2 CCDC106 CORO6 DPT SLC8A3 INSL3 PGAM1P5 CISD2 OR4X1 MSMB PSMB6 CTAGE11P MYO1C METTL2B PTGES2 ZNF653 VPS13D CA5BP1 ZNF165 KCMF1 ZSWIM1 DCTN1 NAA10
MTUS2 TRIM8 CC2D2B PFKFB4 GALNT18 PCARE RHBDL3 PUSL1 ICMT-DT CARD19 SPHK2 CYP4Z1 GPAT3 MYL10 EMC9 LRRIQ4 MAN2B2 ADAMTS19 KIF17 MALSU1 LILRB3 LOC100126784 NSUN5P2 ZFYVE19 ME1
SLC50A1 LOC100272216 SSR3 CAMK2D CDADC1 TIMM17A PIM3 MOGAT1 VOPP1 POTEF ABCA3 DYNC1H1 CCDC124 KLHL3 ATP12A HEBP2 MYOF PTCD1 REXO2 ABHD17AP4 MGC39545 ADCYAP1 KRT78 LOC729739 CD47
BCAP31 ELAC2 GRM4 LYPLA2P1 BTBD2 LOC150519 AFAP1-AS1 AMZ2 DNAJC25 ETF1 RITA1 NAGS THUMPD3 UBL5 MANSC1 BMAL2 PGAM2 POLR1G PFDN6 LOC100128843 F10 ETFA MRAS SEMA5A TMEM65
CHST1 GALNT9 TECTB TAL1 NPRL3 HS6ST3 TARS1 GNAZ CUL3 TSPYL6 GYPE NQO1 LPCAT2 ZDHHC16 PARP8 RAB15 MYO3B PROX1 SANBR DIPK1B PRR13P3 NCBP2 SLC66A1LP CAPN2 PKLR
NAP1L6P JCAD SLC27A4 STRA13 NT5C3B SPRING1 RAB5IF SHARPIN TOM1 FIGNL2 MTHFD2 SLC24A3 AOAH MTFMT DOLK CPXM2 EFCAB3 FDX2 ABCF1 PRPH2 GOT1 CDC42 RUNX2 ATP13A2 VPS8
PPARD SCO1 PLAT MFSD11 RNF152 DTWD2 TSPAN19 DEXI ATOX1 MPO ADO SLC9A5 MAEA GNL3L FAXC SEZ6L2 ATG4A LOC100128979 PRKACA DPH3P1 CSN1S1 VKORC1 FNDC1 OTOS GSTP1
BRMS1L PIN1 DPH3 P2RX5 WARS1 ARMC9 ZNG1E FAM184B GPA33 PGAM1 B4GALT6 TOMM34 MUSTN1 JAK3 SPRYD7 KCNJ11 ERICH6 FAM86DP SHC1 ANKRD7 SOD3 TM9SF2 PEMT MTOR EIF4G2
TCF7L2 CFAP221 CORO2A PTRH1 SYT1 TLK1 CLYBL CYCS CPNE4 SAMD11 ATAD3B RCBTB1 ZFHX3 RPS26 PYCR2 NPS TIMM23 LIPH NETO2 NR2F1 B3GAT3 NPTX2 CASP12 ATP5F1D EMB
ACTR2 UBE2W DNAJC16 KPNA1 WFS1 BBOF1 GUK1 MRPL44 RAB11FIP5 CEND1 GLS LRRC10 MAGEA1 SPATA22 ENTPD2 ALKBH6 CDYL2 ARSJ MRPL35 SLC25A33 HERC1 FSTL4 MED8 APOOL NDUFAF4
DPP3 LRRC66 PPP2R5B PPP2CB KLHL5 NDUFAF8 RRP9 BRAP METTL8 ETS2 MGLL NUDT19 ATP11C TPI1P2 SYT13 SLC35G2 COQ2 TMED9 CCNE1 TREH SNX21 GGCT TFG PAQR4 NABP1
ACOT13 DHRS11 RIT2 FAM219B LHFPL6 OR2F1 STX18 KCNMA1 TPRG1L SURF2 FAM149B1 ZKSCAN8P1 FIBP LRPAP1 CYGB LHX9 DR1 ECHS1 MLF2 MKKS TSLP SLC27A6 LMBR1 USP24 ZFYVE21
TUSC2 DOLPP1 OR8J3 THY1 PRELID3A PPP1R1A PPP1R37 HIC2 DUSP22 PPCS RAB11A RBMS1 HRAS NOC4L FSD1 PPP1R42 TEDC2 ZBTB7B IL1R2 UBE2K PFKFB2 AIFM3 MRPL55 GATD3 GHR
PYCR1 EEIG2 KCNC4 RBM19 HGFAC HDHD5-AS1 POMT1 ENAH SERPINA1 EPB41L4B POLR2J2 NLGN4Y ELP1 WASH2P CENPS RAB33B C2orf76 NBDY TEC CFAP47

Low expression (480):
C3P1, NTN4, SLC5A3, CTSB, EPHA5, TMEM132D, EFHB, IL17RD, MCUB, ARSF, GALNT1, RPL10A, HHATL, RGPD8, KIAA1217, TMEM213, HYI, PDLIM4, NKX2-1, MAS1, RPS6, RPS6KA2, MBOAT2, RPL13, ZBTB5,
SKOR1, SORCS3, COBL, FLJ40288, SDR16C6P, TPT1, EPHA5-AS1, TMPRSS2, RPS8, ALPK3, AHSG, CYP3A5, INTS10, SYTL1, CNOT4, FANCL, FCHO2, RPL31P11, PTMA, DDX17, IER5, PDE1A, MACF1, HACL1, CD200R1,
TRMT112P6, CCDC69, RPL24, DLX6-AS1, TMIGD1, SOX15, TEX13B, RPL15, PTPRK, CCK, BST1, RPL23AP32, ZBTB16, LINC00663, TMEM74, LRRC2, RPA4, APOL5, PIK3C3, MED26, ZNF184, TTTY14, C7, ZNF280C, CABS1,
HLA-F-AS1, SYCP2L, KAZN, WNT11, LRP6, MMP16, TPBG, TCF4, RPS14, SRRM5, ZNF841, SUN5, PHF7, LINC01205, MED30, SYTL5, SERPINA11, LOC646903, CRIM1, RPL13AP3, LOC441454, MGC70870, QNG1, AIMP1, ADGRV1,
SST, GRAMD4, VPS37A, GARRE1, NPHP1, ZNF770, HDAC4, TDRD10, TOX4, EXOSC2, KCNG1, DLX1, SP8, AFP, NANOGP1, AFDN-DT, ACTRT2, RPL18, ADAMTS7P3, ZSCAN25, GPD1, ART5, MGAT1, PCNX4, C2CD4D,
TRANK1, ANKK1, LOC100286946, LGALS12, KLHL21, CDH23, IL37, ANGEL1, MAFB, UIMC1, EXOSC8, IRF7, NCK2, SSBP2, MBTPS1, ACVR2B, PENK, EQTN, N4BP2, RPL4, TRIM65, PRAMEF1, RPL23A, SLIT2, CA5B,
NRG4, ARHGEF28, COL12A1, RPL5, TBX21, TLK2, KLF3-AS1, SCGB3A1, SUGT1, HAPLN4, CCDC66, ANKRA2, ARMH4, GK5, DEFB114, STEAP3, ASAP1-IT1, WDR90, GPR135, EBAG9, SYNDIG1, ABI3BP, RIPOR2, RAI14, CHMP1B,
LMTK2, RFX3, GSTM2, PPIL4, PRG2, NCF4, ABL1, ZNF185, SHROOM3, TRIM17, SSTR2, SPN, SMN2, CTBP2, EPB41L4A-AS1, SPARCL1, LEAP2, CREBRF, SMPD2, ZNF224, KIF27, ILDR1, TNFSF13B, YPEL1, DTWD1,
PPM1M, BCL11B, ST6GAL1, RPL13A, OPTC, ZNF880, NPTX1, TAF4, RPLP1, RPP38, PCAT4, SLC25A42, DPYD, CCDC28A, USP3, GJA3, KLHL14, LCN2, BTN3A1, NPR3, PEX5, CPZ, TBXAS1, CRLF3, NUAK1,
RPS11, FRMPD3, TH, AGPAT4-IT1, NMNAT3, KLF5, GRP, FAM13A, SACK1A, USP30, PIN4, CTNNA1, RSPRY1, NR5A2, CBFB, FBXW8, BOLA1, CD86, NACA2, DUSP9, NKAIN3, TMEM59, EIF3M, KIDINS220, TGS1,
CD7, BRD8, FGD3, CD226, ITGB4, MS4A7, REG3A, HOATZ, NCOR2, CTBP2P4, TAMALIN, SLC16A2, LOXL1, MXI1, DDX31, ARID3C, FLJ43681, POU3F1, MNAT1, NAAA, H3-3A, CERK, MYLIP, C10orf62, CXCL12,
LMO4, FRG1, CFAP44, CIRSR, NPY5R, ZSWIM8, DNAI2, LOX, EMP1, CCDC171, TOMM20P4, RPL3, PALMD, STRN, COL14A1, PTER, CERS4, DNAJB8, BDP1, ARRDC4, RPS10P7, FAM3B, TNPO1, ENOX2, B4GALT1,
CRYL1, DCN, DNAJC1, C2CD3, H3-4, CATSPER4, NUDT9P1, LARS1, HTR3A, NUP210, POM121L9P, RPRD1B, RPL7A, RPL13AP5, AMBN, ZNF133, TRIM38, RPS3, BCL2L11, DCAF16, TLE6, ARNT2, OR8G1, BAIAP2, H3C15,
HTR1D, EPG5, HTATSF1, PGM5-AS1, MIXL1, TPT1P9, RPL14, PCMTD2, MCTP2, SLF2, MAF, SLA2, PSIP1, ESD, FUT8-AS1, EEF1A1P9, RPL10P1, SECISBP2, PCDHB19P, SFTA3, LOC100128816, SYNGAP1, ARL4D, TRPC4, HMGXB4,
DHX15, PCMTD1, TAT, TXN2, ARIH1, STX17-AS1, LBP, CDC14B, HSD17B3, FUZ, C1orf56, PIK3IP1, MINPP1, CHRNB4, LAMC2, F12, FIBCD1, FLJ44635, ERBB4, GUSBP3, UQCC3, GLCCI1, LOC283861, ZNF217, RPL29,
DLG1, CHTF18, NBR1, RNASET2, FAM201B, MEOX1, VEZF1, PPP2R3A, TDRG1, AIM2, SLCO5A1, TEKT3, MAP7, GUSBP2, AVP, ZNF563, RBMY1A3P, FANCA, RPL29P2, TSPO, PLPPR4, QRFPR, RPL23, RAB17, C14orf93,
RHOXF2, LOC100133299, INO80C, C2orf81, KIF26A, SCN5A, ECEL1, RPL13AP6, DPP7, LOC390705, VAX1, PTX4, CENPL, SYNRG, ATG4C, AKR1C6P, RSBN1, SPDL1, C16orf96, IFI16, CSTL1, FGFR1OP2, SWSAP1, GP6, HLA-F,
ADAMTSL1, RPS20, SEH1L, GTF3C4, CDKN1B, FLJ36848, PHF2, PIH1D1, CNR1, PGAP1, RGL1, KLHDC2, RPS19, ANKRD52, SERPING1, BMS1P2, LOC283788, RPL37A, RNA28S5, ZG16B, TGFB3, AFG2A, TRIM63, NOXRED1, RPL35A,
HPS4, NACA4P, RAPGEF6, ZNF497, TAS2R7, APIP, LOC401242, TP53TG3, SLC51B, SLU7, SPATA31E1, MED12, RPS10, RPL10L, DCP1A, CLEC7A, LINC01249, CLSTN2, C20orf144, SPRED2, RPL6, SFXN4, GSTM2P1, UPF3B, PLEKHG7,
RAB26, COL28A1, CADM1, RXRG, ZNF273
